Organism: Rattus norvegicus
Source: Gene Ontology annotations
Aspect: molecular function
Evidence codes: IEA electronic annotation; ISO sequence orthology

Genes annotated directly (3):
- Cfl1 (cofilin 1): enables, IEA; ISO
- Cfl2 (cofilin 2): enables, ISO
- Dstn (destrin, actin depolymerizing factor): enables, ISO

GO term: actin filament severing activity
Binding to an actin subunit and promoting its dissociation from an actin filament by a local change in actin subunit conformation and orientation, and severing of filaments.
Identifier: GO:0003789
Synonyms: actin depolymerizing activity
Parent terms: is a protein-containing complex destabilizing activity
